protein localization to mitochondrion
Xenopus tropicalis, Gene Ontology annotations

A process in which a protein is transported to, or maintained in, a location within the mitochondrion.

Identifier: GO:0070585
Synonyms: protein localisation in mitochondrion; protein localization in mitochondrion
Parent terms: is a protein localization to organelle
Child terms with annotated genes: protein import into mitochondrial matrix (19); protein insertion into mitochondrial membrane (8)
Aspect: biological process
Evidence codes: IBA biological aspect of ancestor; IEA electronic annotation

Genes annotated directly (2):
- mavs (mitochondrial antiviral signaling protein): acts upstream of or within, IEA
- immp2l (inner mitochondrial membrane peptidase subunit 2): acts upstream of or within, IEA | involved in, IBA

Genes annotated directly: involved in, IBA (8):
dnaja1, mipep, pmpcb, gdap1, mff, pmpca, uqcrc1, immp1l

Further genes annotated to more specific terms (27):
romo1, timm21, maip1, timm50, tomm20, timm17a, timm44, timm17b, tomm70, dnajc15, cox18, samm50, tomm40l, mtx2, oxa1l, grpel2, tomm22, dnlz, timm23, mtx3, pam16, bcs1l, mtx1, dnajc19, tomm40,
grpel1, tomm7
